OMIM Gene-Disease Associations
Organism: Homo sapiens
Source: Harmonizome
Disease- or phenotype-causing gene mutations for heritable human diseases or phenotypes curated from biomedical publications

## systemic lupus erythematosus 16
Genes: DNASE1L3

## ?mental retardation, autosomal recessive 43
Genes: WASHC4

## {resistance to malaria due to g6pd deficiency}
Genes: G6PD

## thrombocythemia, somatic
Genes: CALR, SH2B3

## deafness, autosomal recessive 15
Genes: GIPC3

## {systemic lupus erthematosus, susceptibility to, 15}
Genes: SLEB15

## megalencephaly-polymicrogyria-polydactyly-hydrocephalus syndrome 1
Genes: PIK3R2

## ichthyosis, congenital, autosomal recessive 6
Genes: NIPAL4

## ?spinocerebellar ataxia, x-linked 1
Genes: ATP2B3

## mean platelet volume qtl4
Genes: MPVQTL4

## spastic paraplegia 12, autosomal dominant
Genes: RTN2

## joubert syndrome 5
Genes: CEP290

## ?mitochondrial complex iii deficiency, nuclear type 9
Genes: UQCC3

## otosclerosis 1
Genes: OTSC1

## narcolepsy 1
Genes: HCRT

## cataract 35, congenital nuclear
Genes: CTRCT35

## dystonia-parkinsonism, x-linked
Genes: TAF1

## ?infantile liver failure syndrome 2
Genes: MARS1

## ?combined oxidative phosphorylation deficiency 21
Genes: TARS2

## {malignant hyperthermia susceptibility 1}
Genes: RYR1

## cataract 16, multiple types
Genes: CRYAB

## acetyl-coa carboxylase deficiency
Genes: ACACA

## {psoriasis, protection against}
Genes: IL23R

## {schizophrenia 15}
Genes: SHANK3

## {autism, susceptibility to, x-linked 5}
Genes: RPL10

## dyskeratosis congenita, x-linked
Genes: DKC1

## citrullinemia, type ii, neonatal-onset
Genes: SLC25A13

## delta-beta thalassemia
Delta-beta-thalassemia is a form of beta-thalassemia (see this term) characterized by decreased or absent synthesis of the delta- and beta-globin chains with a compensatory increase in expression of fetal gamma-chain synthesis. (Orphanet Rare Disease Ontology, Orphanet_231237)
Genes: HBB

## adenocarcinoma of lung, somatic
Genes: BRAF, ERBB2, PRKN

## episodic kinesigenic dyskinesia 1
Genes: PRRT2

